PMC6987220-41467 2020 14312 MOESM5 ESM.xlsx-P53 Spheres-8 Names TP53
Homo sapiens, Enrichr library Rummagene transcription factors

Study: PMC6987220
Set type: gene sets mined from supplementary tables of open-access papers
Resource: https://rummagene.com/

Genes (288):
ABCB4, ACOT7, ADA, ALDH2, ALPL, ANGPT1, APLP1, ARID3A, ARL4C, ATAT1, ATOH8, ATP6V1B2, B3GLCT, BAALC, BASP1, BAZ2B, BCHE, BEND5, BEX1, BEX2, BEX4, BFSP2, BOC, BTBD17, C1QL4,
C1QTNF3, CA14, CADM1, CAMKV, CAVIN3, CCDC181, CCDC184, CCDC74A, CCDC74B, CD99, CDH2, CDH6, CDO1, CERCAM, CETN2, CHST11, CIB2, CLEC11A, CLU, CNIH2, CNRIP1, CNTFR, COL5A2, CPE, CPLX1,
CRABP1, CRABP2, CRB2, CSRP2, CXXC4, CYYR1, DDAH2, DDR1, DES, DLC1, DLK1, DNALI1, DPYSL4, DPYSL5, DRC8, DTX4, DYNLT2B, DYRK4, EDNRB, EFNB1, EIF1B, ELAVL2, ENO2, FABP3, FABP7,
FAM161A, FBLN1, FGF13, FGFBP3, FGFR2, FGGY, FILIP1, FRMD4A, FST, FXYD6, FXYD6P3, FZD2, FZD3, GBX2, GJA4, GLUL, GNG11, GNG2, H2BC13, HES1, HIVEP3, HMGA2, HMGCS1, HOMER2, HOMER3,
HOXA1, HOXA2, HOXA3, HOXB1, HOXB2, HOXB3, HOXB4, HOXC5, HS6ST1, ID1, ID2, IFI27, IFI27L1, IFI27L2, IFITM2, IFITM3, IGDCC3, IGF2BP1, INAFM1, ISG15, JUN, KCNE4, KCNK5, KCNQ2, KCTD17,
KIF21A, KIF5C, KLHL5, KRABD5, LAMP5, LHFPL6, LIMCH1, LIN28A, LITAF, LRRTM3, LYPD1, MACROH2A2, MAGED2, MAP1B, MAPK10, MAPK3, MCHR1, MED22, MEIS1, MEIS3, MEIS3P1, MEIS3P2, MEOX1, MEST, MGAT5B,
MLLT11, MMD, MMP2, MNDA, MSI1, MXRA8, MYL9, NAV2, NCALD, NDN, NEFM, NELL1, NES, NETO2, NFASC, NGEF, NHSL1, NKX6-1, NLRP1, NNAT, NPC2, NPTX2, NR2F1, NR6A1, NUDT10,
NUDT11, NUDT14, NXN, ODF2, OPN3, ORAI2, OSBPL9, PAPPA, PAX6, PBX2, PDE4B, PDLIM1, PDLIM7, PDPN, PEA15, PGPEP1, PHTF1, PIK3R3, PKIG, PLCB2, PLD3, PLEKHA5, PLP1, PLPPR3, PNMA2,
POPDC3, POU2F1, POU3F2, PPP1R1A, PRRT2, PRTG, PTPRF, PTPRN2, PTX3, PYHIN1, RAB28, RARA, RBPMS2, RDX, RFX4, RGMA, RGMB, RGS20, RHNO1, RHOB, RIC3, RND2, SALL1, SALL2, SCG3,
SDC3, SDSL, SEC14L1, SERINC2, SERPING1, SESTD1, SFRP2, SIM1, SLC18A3, SLC25A24, SMIM14, SNN, SOX13, SOX2, SOX21, SOX3, SP9, SPARC, SPATA13, SPRY1, SPRY2, SPSB4, SSBP2, SSBP3, STAR,
STK40, STRA6, SVIP, SYCE1L, SYT11, TAGLN3, TCAF1, TCEAL7, TCIM, TESMIN, TIMP4, TLE4, TM7SF2, TMEM98, TMSB15A, TSC22D1, TSHZ2, TSPAN5, TTYH1, TUBA1A, TUBB2A, TUT4, UBE2L6, UBXN11, UPP1,
USP11, VAMP5, VANGL2, VGF, WASF3, WFIKKN1, WNK3, ZBTB16, ZFHX3, ZFP36L1, ZNF219, ZNF22, ZNF503
